Transcription factor: ZFP37 (ZFP37 zinc finger protein)
Species: Homo sapiens
Database: ChEA3 tissue library, fibroblast
Content: genes co-expressed with the factor in samples of this tissue

Co-expressed genes (300):
AC078899.4, RP11-286H14.1, HMGB1P35, CMTM2, RP11-548K12.9, RP13-565O16.2, RP11-170N16.1, RANP5, HFM1, RP11-686D22.6, RP11-409K20.7, AC003045.1, AP001331.1, C1QL3, MTND5P14, PPP1R2P5, RP11-224P11.1, AMY2A, PRAC1, RP11-257I8.1, ATP8B5P, ZNF22, RP11-300I6.5, ZNF429, RP11-548K12.4,
ZMYND12, AP000705.8, PEX2, RP11-297B17.2, FRG1HP, CTD-2210A23.1, ZC2HC1A, TRA2A, CSNK1A1, SEPTIN7P9, BICC1, RPL7P46, FBXO39, FAM106A, LYL1, PDXDC2P, MARCKS, RP1-145M24.1, TMEM14EP, ATG12, PPP1CB, RUNX1T1, DCAF13, PRR27, THAP6,
ADPRM, TBL1XR1, EPPIN, ATRX, RP11-29H23.5, CFAP263, SINHCAFP1, PAFAH1B2, RAP2B, GPS2P2, CLEC4A, CTB-23I7.2, RP11-136C24.3, KRTAP15-1, RP11-431K24.2, CYP2A13, ETF1P3, RP11-509P12.1, RPSAP63, MTCO2P16, RP11-368P15.1, SYNJ2BP, PYHIN1, SPCS2P3, TSPYL1,
LSM1P1, MTND2P31, RPS24P7, SEC22B, PLA2G4E, CTD-2037K23.1, PRR3, RP1-19N1.1, RP11-111F16.2, FDPSP2, ADH4, ACTR6, LRRIQ3, FNIP1, ERMAP, RPS4XP19, EIF3EP2, PXT1, IL6STP1, SAR1A, ERO1A, CHORDC1, SPATA3, PRB1, RP11-484D4.3,
CELA2A, ANKRD33, CCT6A3P, CACUL1, RPL22P18, AC066692.3, GGT6, STRN3, DCUN1D1, MTATP6P16, NR1I3, RP11-74M13.4, DBT, CHP1, CYP46A1, ARB2A, RP11-629P16.1, RP11-290L7.5, PTEN, PDS5B, RP3-449O17.1, LIPC, MSH3, DCUN1D4, AC011933.2,
FNDC9, CFAP107, ZNF662, C6orf62, PROC, NR2C1, SEPTIN7, MOB1A, PHYH, EGR1, PMS2P7, RP11-420H19.3, RP11-484L7.2, RAP2C, MYO1H, RBBP4P3, TIGD6, AC055733.1, SUPT20HL1, NPIPB8, RPL7P50, SH2D1A, RPL7P31, CNOT7, HYAL4,
ARL11, EEF1A1P36, RP11-79P5.10, RP11-570P14.1, RPS11P6, FTLP5, SKP1, SIDT1, PHC3, HTR1D, YWHAQP5, AEBP2, AC007041.2, RP11-9D8.1, MORF4L1, SLC30A2, AC079834.1, SKIC3, ZMYM5, VDAC1P11, RSPH10B, PCNP, HSD17B11, RP5-1000K24.2, RSPH10B2,
RPL26P9, NOS2P3, APOOP1, RP11-155G15.3, RP11-700P18.1, PRXL2C, RP11-64K7.1, THUMPD1, TMEM35B, NT5C1B-RDH14, RTL1, SPATA6L, CBLIF, MZB1, UNC50, ZKSCAN3, ZC3H6, TLK1, TRAPPC3L, IFITM2, NENFP1, RP11-809N15.3, DDX47, MORN1, NBPF17P,
ARX, TCF23, SDCBPP2, KCNJ14, TLR10, PDE6A, RASSF6, WHAMMP3, OR4A14P, MPEG1, RP11-466F5.4, CLEC17A, RP11-615I16.1, ARF6, IQCF3, AMN1, FAHD2P1, EIF2S3, SGPP2, RP3-418A9.3, WBP2NL, ACTR3C, ZNG1F, RFESD, TMEM33,
MIER1, AC104634.3, DSTNP5, LRTM1, ALPK1, AGBL4, VSIG1, MTND4P14, AC067945.3, CH507-254M2.5, ARRDC3, CFAP221, RP11-247I13.3, RSPRY1, UBE2B, MALRD1, CYP2D6, PTGES3P4, TPH2, GVQW1, CYB5R4, STXBP3, PECR, AC009060.2, CASP5,
TMEM263, RAMAC, SSX2IP, C9orf85, GS1-164F24.1, RP11-402K9.1, AC156455.2, ZNF568, EFL1P1, DNAAF1, IDI1, DYNC2LI1, PTCHD1, ZNF750, FBXW12, SMU1, NME5, MDS2, BNIP2, NLRP12, PTBP2, H2BP1, SOX4, RP5-988G15.1, RP11-122L4.2,
TMEM67, RNF217, RPL15P21, RP11-132J14.3, PFKFB2, ID2, CYP20A1, CABP4, DEDD, CIROZ, IFT25, TRAPPC2P2, MAP1B, HSBP1, RPL3P12, DMBT1L1, SYF2, EEF1GP1, RPL37P15, CSPP1, CDH26, RP11-467M13.2, RP11-153I24.5, STRC, SNX2
